Organism: Homo sapiens
Source: Probes & Drugs

Targets (11):
- LEF: biochemical pActivity 4.5
- CYP3A4 (cytochrome P450 family 3 subfamily A member 4): biochemical pActivity 5.2
- ALDH1A1 (aldehyde dehydrogenase 1 family member A1): biochemical pActivity 4.9
- CYP2C19 (cytochrome P450 family 2 subfamily C member 19): biochemical pActivity 6.0
- SCN3A (sodium voltage-gated channel alpha subunit 3): biochemical pActivity 4.66
- CYP1A2 (cytochrome P450 family 1 subfamily A member 2): biochemical pActivity 4.6
- SCN2A (sodium voltage-gated channel alpha subunit 2): biochemical pActivity 4.66
- CYP2C9 (cytochrome P450 family 2 subfamily C member 9): biochemical pActivity 6.7
- HSD17B10 (hydroxysteroid 17-beta dehydrogenase 10): biochemical pActivity 4.5
- SCN1A (sodium voltage-gated channel alpha subunit 1): biochemical pActivity 4.66
- KDM4E (lysine demethylase 4E): biochemical pActivity 4.55

Compound: W-5 HYDROCHLORIDE
